Gene set: histone deacetylase activity (GO:0004407)
Species: Saccharomyces cerevisiae
Database: YeastEnrichr library GO Molecular Function 2018
Set type: genes annotated to a Gene Ontology molecular function

Genes (17):
- DEP1 (Rpd3L histone deacetylase complex subunit DEP1)
- HDA1 (histone deacetylase HDA1)
- HDA2 (Hda2p)
- HDA3 (Hda3p)
- HOS1 (histone deacetylase)
- HOS2 (histone deacetylase HOS2)
- HOS3 (histone deacetylase)
- HST1 (histone deacetylase HST1)
- HST2 (histone deacetylase HST2)
- HST3 (NAD-dependent histone deacetylase HST3)
- HST4 (NAD-dependent histone deacetylase HST4)
- RPD3 (histone deacetylase RPD3)
- RXT2 (Rxt2p)
- SAP30 (Sap30p)
- SDS3 (Sds3p)
- SIN3 (transcriptional regulator SIN3)
- SIR2 (NAD-dependent histone deacetylase SIR2)
